HMDB Metabolites of Enzymes
Organism: Homo sapiens
Source: Harmonizome
Biomolecular interactions between metabolites and proteins, such as processing enzymes, curated from literature

ABCC8, CYP2C9, CYP3A4, PPARG (Glipizide)
CYP3A4, HRH1 (Trimeprazine)
CHRM1 (Oxyphenonium)
ENPP2 (LysoPE(18:4(6Z,9Z,12Z,15Z)/0:0))
CHRM1, CHRM2 (Flavoxate; A carboxylic ester resulting from the formal condensation of 3-methylflavone-8-carboxylic acid with 2-(1-piperidinyl)ethanol. (Chemical Entities of Biological Interest Ontology, CHEBI_5088))
CYP1A2, HTR1B, HTR1D, HTR1F, MAOA (Rizatriptan; A tryptamine that has formula C15H19N5. (Chemical Entities of Biological Interest Ontology, CHEBI_48273))
BCHE, CCKBR (Pentagastrin)
ADRA1A, ADRA2A, MAOA (Phenylpropanolamine)
AKR1B1, AKR1B10, F13A1 (Propylene glycol)
CYP2C19, CYP2C9, CYP3A4, EDNRA, EDNRB (Sitaxentan)
GLS, GLS2 (D-Glutamine; The D-enantiomer of glutamine. (Chemical Entities of Biological Interest Ontology, CHEBI_17061))
ENPP2 (LysoPE(0:0/24:6(6Z,9Z,12Z,15Z,18Z,21Z)))
ATP1A1 (Deslanoside)
CYP2C9 (Sulfapyridine)
ABCC2, AGTR1, CYP2C9 (Eprosartan)
AS3MT, GSTO1, GSTO2 (Methylarsonate; An organoarsonic acid anion that has formula CH3AsO3. (Chemical Entities of Biological Interest Ontology, CHEBI_16005))
LPGAT1 (PG(18:3(9Z,12Z,15Z)/22:5(4Z,7Z,10Z,13Z,16Z)))
CBR1, KCNJ1 (Acetohexamide; An N-sulfonylurea that is urea in which a hydrogen attached to one of the nitrogens is replaced by a p-acetylphenylsulfonyl group, while a hydrogen attached to the other nitrogen is replaced by a cyclohexyl group. (Chemical Entities of Biological Interest Ontology, CHEBI_28052))
GLB1, LCT, ST3GAL5 (Ganglioside GA1 (d18:1/26:0))
ENPP2 (LysoPE(20:0/0:0))
VKORC1 (Phenindione)
ADRA2A, ADRA2B, ADRA2C, CYP1A2 (Tizanidine; 2,1,3-Benzothiadiazole substituted at C-4 by a Delta(1)-imidazolin-2-ylamino group and at C-4 by a chloro group. It is an agonist at alpha2-adrenergic receptor sites. (Chemical Entities of Biological Interest Ontology, CHEBI_63629))
ALDH1A1, ALDH1A2 (13-cis-Retinoic acid)
VKORC1 (1,4-Dithiothreitol; The threo-diastereomer of 1,4-dimercaptobutane-2,3-diol. (Chemical Entities of Biological Interest Ontology, CHEBI_18320))
ABCB1, ABCG2, CYP2D6, CYP3A4, EGFR (Gefitinib)
CYP1A2, CYP2D6, CYP3A4, HTR2A (Cyclobenzaprine; 5-Methylidene-5H-dibenzo[a,d]cycloheptene in which one of the hydrogens of the methylidene group is substituted by a 2-(dimethylamino)ethyl group. A centrally acting skeletal muscle relaxant, it is used as its hydrochloride salt in the symptomatic treatment of painful muscle spasm. (Chemical Entities of Biological Interest Ontology, CHEBI_3996))
AKR1C1, AKR1C2, AKR1C3 (5alpha-Dihydrodeoxycorticosterone; A 21-hydroxy steroid that has formula C21H32O3. (Chemical Entities of Biological Interest Ontology, CHEBI_81468))
ACADM, ACADS, ACADSB ((S)-2-Methylbutanoyl-CoA; An organic molecule that has formula C26H44N7O17P3S. (Chemical Entities of Biological Interest Ontology, CHEBI_80225))
ALDH1A2 (Propanal; An aldehyde that consists of ethane bearing a formyl substituent. The parent of the class of propanals. (Chemical Entities of Biological Interest Ontology, CHEBI_17153))
THRA, THRB, TPO (Dextrothyroxine)
